Organism: Homo sapiens
Source: Gene Ontology annotations
Aspect: biological process
Evidence codes: IBA biological aspect of ancestor; IDA direct assay; IEA electronic annotation; IMP mutant phenotype; ISS sequence or structural similarity; NAS non-traceable author statement; TAS traceable author statement

Genes annotated directly (13):
- PRKAG1 (protein kinase AMP-activated non-catalytic subunit gamma 1): involved in, TAS PMID:8663446; IBA
- ARL2 (ARF like GTPase 2): involved in, IMP PMID:30945270
- PRKAG2 (protein kinase AMP-activated non-catalytic subunit gamma 2): involved in, IMP PMID:15877279; IBA
- SLC2A6 (solute carrier family 2 member 6): involved in, IMP PMID:30431159; IEA
- EP300 (EP300 lysine acetyltransferase): involved in, IDA PMID:29775581
- HIF1A (hypoxia inducible factor 1 subunit alpha): involved in, IDA PMID:32697943
- PRKAG3 (protein kinase AMP-activated non-catalytic subunit gamma 3): involved in, IBA
- ZBTB7A (zinc finger and BTB domain containing 7A): involved in, IMP PMID:26455326
- GCKR (glucokinase regulator): involved in, TAS
- OGT (O-linked N-acetylglucosamine (GlcNAc) transferase): involved in, IDA PMID:22923583
- JMJD8 (jumonji domain containing 8): involved in, IMP PMID:27199445
- EIF6 (eukaryotic translation initiation factor 6): involved in, ISS; IEA
- GCK (glucokinase): involved in, NAS PMID:9570959

Further genes annotated to more specific terms (39):
- GIT1 (GIT ArfGAP 1)
- UCHL1 (ubiquitin C-terminal hydrolase L1)
- PFKFB2 (6-phosphofructo-2-kinase/fructose-2,6-biphosphatase 2)
- ARNT (aryl hydrocarbon receptor nuclear translocator)
- PFKFB4 (6-phosphofructo-2-kinase/fructose-2,6-biphosphatase 4)
- PFKFB3 (6-phosphofructo-2-kinase/fructose-2,6-biphosphatase 3)
- SLC4A4 (solute carrier family 4 member 4)
- PSEN1 (presenilin 1)
- FLCN (folliculin)
- TIGAR (TP53 induced glycolysis regulatory phosphatase)
- NCOR1 (nuclear receptor corepressor 1)
- GAPDHS (glyceraldehyde-3-phosphate dehydrogenase, spermatogenic)
- IFNG (interferon gamma)
- PRKACA (protein kinase cAMP-activated catalytic subunit alpha)
- NUPR1 (nuclear protein 1, transcriptional regulator)
- SRC (SRC proto-oncogene, non-receptor tyrosine kinase)
- RPTOR (regulatory associated protein of MTOR complex 1)
- HDAC4 (histone deacetylase 4)
- APP (amyloid beta precursor protein)
- ACTN3 (actinin alpha 3)
- IGF1 (insulin like growth factor 1)
- PRKAA2 (protein kinase AMP-activated catalytic subunit alpha 2)
- PPARA (peroxisome proliferator activated receptor alpha)
- SIRT6 (sirtuin 6)
- MTOR (mechanistic target of rapamycin kinase)
- INS (insulin)
- PFKFB1 (6-phosphofructo-2-kinase/fructose-2,6-biphosphatase 1)
- INSR (insulin receptor)
- P2RX7 (purinergic receptor P2X 7)
- PRKAA1 (protein kinase AMP-activated catalytic subunit alpha 1)
- CBFA2T3 (CBFA2/RUNX1 partner transcriptional co-repressor 3)
- MLXIPL (MLX interacting protein like)
- TRIM63 (tripartite motif containing 63)
- PRXL2C (peroxiredoxin like 2C)
- MLST8 (MTOR associated protein MLST8)
- FBP1 (fructose-bisphosphatase 1)
- ZBTB20 (zinc finger and BTB domain containing 20)
- STING1 (stimulator of interferon response cGAMP interactor 1)
- PPP2CA (protein phosphatase 2 catalytic subunit alpha)

GO term: regulation of glycolytic process
Any process that modulates the frequency, rate or extent of glycolysis.
Identifier: GO:0006110
Synonyms: regulation of glycolysis involved in cellular glucose homeostasis
Parent terms: is a regulation of purine nucleotide catabolic process; is a regulation of generation of precursor metabolites and energy; is a regulation of carbohydrate catabolic process; is a regulation of ATP metabolic process
Regulates: regulates glycolytic process
Child terms with annotated genes: negative regulation of glycolytic process (16); positive regulation of glycolytic process (25)
